# ZNF423 (zinc finger protein 423)

Organism: Homo sapiens
Source: ChEA3 tissue library, colon
Content: genes co-expressed with the factor in samples of this tissue

Co-expressed genes (300):
BEX1, STMN4, GAP43, MAP6, CELF3, STMN2, MAP2, TUBA1A, NACAD, GDF3, SEMA5B, CRMP1, FNDC5, DPYSL4, TRAPPC13P1, SCRT2, MAGED4B, CACNG7, PDZD4, SOX3, SCRT1, PHF21B, FAM181A, NCAM1, NSG2,
PTPRZ1, NHLH1, CCDC184, RP11-216N14.5, CNTN2, SLC32A1, MEGF10, DCX, GDAP1L1, NEUROD4, ROBO3, ADGRA1, PLPPR3, IGFBPL1, VANGL2, HES5, TTYH1, MSANTD3-TMEFF1, NKAIN1, GPC2, SPSB4, BTBD17, FGFBP3, IGLON5, ELAVL3,
LRRC4B, INA, RCOR2, IGDCC3, MAGEL2, RHBDL3, NCAN, TUBB2B, IRX1, ST8SIA2, UNCX, DPYSL5, PCBP4, PAX7, TMEM151B, TAGLN3, CTNND2, CAMKV, CRABP1, P2RX3, KIF5C, TMEM196, CNTFR, PAX3, SYT11,
NEUROG1, NKAIN4, DCC, LAMP5, SLC6A5, CRB2, FABP7, GNG3, TMSB15A, WASF3, SLC17A6, KIF5A, GSX2, MSI1, KIF1A, NAP1L3, ZIC4, APLP1, SDK2, CHRNA4, GPR173, SYT2, PIANP, GPR50, SLIT1,
SCUBE2, PTF1A, LBX1, SLITRK1, FBLL1, APC2, LRRN1, ELAVL4, WNT7A, CELSR2, EFS, ACTL6B, SYT4, ZIC3, KIF3C, SEPTIN3, PLP1, MLLT11, STOX2, NEUROG2, NUDT10, NREP, NES, TAFA5, PALM,
FEZ1, HOXB1, ARK2C, PCDH8, ARHGAP33, PAX6, BSN, CRYGC, CRYGFP, EBF3, SALL2, RFX4, POU3F3, CRYGEP, FAM219A, ASTN1, DLG4, TKTL1, PPP1R17, CERS1, MAGED1, GRIA2, AFF2, CRYGD, CCDC140,
RAB6B, MEX3A, AC009336.19, RGMA, EFNB3, TSPAN18, GPM6B, SLC7A3, PNMA8A, MTCL3, SLC35F1, SOX1, DBX2, GAD2, MAGED4, LRRC55, HOXC10, FIMP1, ZNF532, CDH4, C6orf118, TTBK1, RGS8, ADAMTS7, ATP1A3,
DLL3, MGAT5B, DNAJB5, WNT7B, EPHA3, NYAP1, RND2, BOC, EPHB1, ZIC1, PURG, SV2A, PKIA, LL0XNC01-240C2.1, CRTAC1, DNER, NHLH2, POU3F2, QKI, RTL5, MEIS3, SALL1, NRXN2, STX1B, CLIP3,
FAM131B, NNAT, ADCYAP1R1, C14orf132, SBK1, DCLK2, GDI1, NDN, PTPRS, HDAC6, PCDHGB4, SOX2, MAGED2, CENPVL1, RP11-141O19.1, FGD1, ZMYM3, CD99L2, RAB3C, PAK3, MED12, ADD2, MYT1, NEFM, POU4F1,
CLCN4, EDNRB, RTL8C, ZDHHC22, SYN1, CTIF, DTX3, CDO1, MPDZ, CCDC136, ZNF521, ZNF618, SRRM4, GAL3ST3, TCF7L1, PHC1P1, ARMCX1, PCDHGB6, CNIH2, BRSK1, TMEM185AP1, ARNT2, RIMS3, SMOC1, OTP,
RP3-403A15.5, CCDC160, TFAP2B, DRD2, ANKRD6, GRIK3, KCNC1, DPYSL3, APBB1, XKR7, TCEAL7, SHISA7, BEND5, PRSS3P2, IRX3, CTSLP4, LHX5, KRTAP21-1, PLCG1, NUDT11, CDH20, MN1, CACNG4, DCHS1, PCDHB2,
PNMA6A, HOXD4, SAMD14, ANOS1, PCDHGB7, SEPTIN5, BCAT1, EDA2R, MAPK8IP2, CADM4, ZNF362, DBX1, CPXM1, NLGN2, MRPL9P1, TLCD3B, ZNF300, NOTCH3, PBX3, PCDHGC3, MARK4, WIZ, NDRG4, PCGF2, MVB12B
